Organism: Homo sapiens
Source: DSigDB
Evidence: approved drug, PubChem bioassay activity

Targets (6):
- ESR1 (estrogen receptor 1): Potency 0.0776 uM; Potency 0.1059 uM; Potency 0.3758 uM; Potency 1.392 uM
- TP53 (tumor protein p53): Potency 21.6899 uM; Ratio Potency (uM) 25.3541 uM
- RORC (RAR related orphan receptor C): Potency 16.7855 uM
- SHBG (sex hormone binding globulin): Kd 0.00372 uM
- NR3C1 (nuclear receptor subfamily 3 group C member 1): Potency 1.0962 uM; IC50 1.843 uM; Potency 4.2527 uM; Potency 6.007 uM
- AR (androgen receptor): Potency 0.0009 uM; Potency 0.0015 uM; Potency 0.0019 uM; Potency 0.0028 uM

Compound: methyltestosterone
